# methylmalonate-semialdehyde dehydrogenase (acylating, NAD+) activity

Organism: Xenopus laevis
Source: Gene Ontology annotations
Aspect: molecular function
Evidence codes: IEA electronic annotation

Catalysis of the reaction: 2-methyl-3-oxopropanoate + CoA + NAD+ = propanoyl-CoA + hydrogencarbonate + NADH + H+. Can also use malonate (3-oxopropanoate) as a substrate. The reaction occurs in two steps with the decarboxylation process preceding CoA-binding. Bicarbonate rather than CO2 is released as a final product.

Genes annotated directly (2):
- aldh6a1.L (aldehyde dehydrogenase 6 family member A1 L homeolog): enables, IEA
- aldh6a1.S (aldehyde dehydrogenase 6 family member A1 S homeolog): enables, IEA

Identifier: GO:0004491
Parent terms: is a oxidoreductase activity, acting on the aldehyde or oxo group of donors, NAD or NADP as acceptor
